Organism: Xenopus laevis
Source: Alliance of Genome Resources disease annotations
Evidence codes: IEA electronic annotation

Associated genes (6):
- apoe.L (apolipoprotein E L homeolog): implicated via orthology, IEA based on APOE (Hsa)
- apoe.S (apolipoprotein E S homeolog): implicated via orthology, IEA based on APOE (Hsa)
- kif5c.L (kinesin family member 5C L homeolog): marker via orthology, IEA based on KIF5C (Hsa)
- kif5c.S (kinesin family member 5C S homeolog): marker via orthology, IEA based on KIF5C (Hsa)
- psen1.L (presenilin 1 L homeolog): implicated via orthology, IEA based on PSEN1 (Hsa)
- psen1.S (presenilin 1 S homeolog): implicated via orthology, IEA based on PSEN1 (Hsa)

Disease: Alzheimer's disease 3
An Alzheimer's disease that has material basis in mutation in the presenilin-1 gene (PSEN1) on chromosome 14q24.
Identifier: DOID:0110042
Synonyms: AD3; Alzheimer disease 3; Alzheimer disease 3, early-onset; Alzheimer disease familial 3; Alzheimer disease, familial, type 3; Alzheimer disease, type 3
Parent terms: is a autosomal dominant disease; is a Alzheimer's disease
